# HP_ELEVATED_CREATINE_KINASE_AFTER_EXERCISE

Organism: Homo sapiens
Source: MSigDB 2026.2.Hs, Human Phenotype Ontology

Elevated creatine kinase after exercise

Members (14):
ACAD9, ALDOA, AMPD1, AMPD3, ANO5, CACNA1S, CAV3, DAG1, DNA2, DPM3, ENO3, LDHA, RYR1, SLC25A20

Exact source: HP:0008331
